Agenesis of corpus callosum (part 1 of 2)
Homo sapiens, Human Phenotype Ontology gene annotations

Absence of the corpus callosum as a result of the failure of the corpus callosum to develop, which can be the result of a failure in any one of the multiple steps of callosal development including cellular proliferation and migration, axonal growth or glial patterning at the midline.

Identifier: HP:0001274
Synonyms: Absence of corpus callosum; Absent corpus callosum; Agenesis of the corpus callosum; Callosal agenesis; Corpus callosum agenesis; Dysplastic or absent corpus callosum
Parent terms: is a Aplasia/Hypoplasia of the corpus callosum
Child terms with annotated genes: Partial agenesis of the corpus callosum (68)

Genes with this phenotype in their diseases (348):
- CREBBP: Rubinstein-Taybi syndrome due to CREBBP mutations (OMIM:180849, 1/1)
- SHH: Microform holoprosencephaly (ORPHA:280200, occasional); Midline interhemispheric variant of holoprosencephaly (ORPHA:93926, occasional); Lobar holoprosencephaly (ORPHA:93924, occasional); 2 more
- HNRNPU: 1q44 microdeletion syndrome (ORPHA:238769, very frequent)
- TRAPPC10: Autosomal recessive primary microcephaly (ORPHA:2512, frequent)
- CLCN3: neurodevelopmental disorder with hypotonia and brain abnormalities (OMIM:619512, 1/9)
- SPG11: hereditary spastic paraplegia 11 (OMIM:604360)
- HSPA9: even-plus syndrome (OMIM:616854)
- CC2D2A: COACH Syndrome 2 (OMIM:619111, 1/1)
- EOMES: Microcephaly-polymicrogyria-corpus callosum agenesis syndrome (ORPHA:171703, frequent)
- KAT6B: genitopatellar syndrome (OMIM:606170); Genitopatellar syndrome (ORPHA:85201, frequent)
- GABRD: 1p36 deletion syndrome (ORPHA:1606, very frequent)
- RAD51: Familial congenital mirror movements (ORPHA:238722, occasional); mirror movements 1 (OMIM:157600, very rare)
- RAC3: neurodevelopmental disorder with structural brain anomalies and dysmorphic facies (OMIM:618577)
- RAB3GAP2: Autosomal recessive spastic paraplegia type 69 (ORPHA:401830, frequent)
- CPLX1: Wolf-Hirschhorn syndrome (ORPHA:280, occasional); Wolf-Hirschhorn syndrome (OMIM:194190, occasional)
- NFIX: Marshall-Smith syndrome (OMIM:602535)
- CEP152: Autosomal recessive primary microcephaly (ORPHA:2512, frequent)
- CDK5RAP2: Autosomal recessive primary microcephaly (ORPHA:2512, frequent)
- ROBO1: neurooculorenal syndrome (OMIM:620305, 2/10)
- COL4A1: Walker-Warburg syndrome (ORPHA:899, frequent)
- ARID2: Coffin-Siris syndrome (ORPHA:1465, occasional)
- CDK5: lissencephaly 7 with cerebellar hypoplasia (OMIM:616342, 10/10)
- TMEM237: Joubert syndrome with renal defect (ORPHA:220497, occasional)
- POMT1: muscular dystrophy-dystroglycanopathy (congenital with brain and eye anomalies), type A1 (OMIM:236670); Walker-Warburg syndrome (ORPHA:899, frequent); Congenital muscular dystrophy with cerebellar involvement (ORPHA:370959, occasional)
- NSD2: Wolf-Hirschhorn syndrome (ORPHA:280, occasional); Wolf-Hirschhorn syndrome (OMIM:194190, occasional)
- FGFRL1 (fibroblast growth factor receptor like 1): Wolf-Hirschhorn syndrome (OMIM:194190, occasional)
- VAX1: microphthalmia, syndromic 11 (OMIM:614402, 1/1)
- CYP11A1: Inherited isolated adrenal insufficiency due to partial CYP11A1 deficiency (ORPHA:289548, very frequent); 46,XY difference of sex development-adrenal insufficiency due to CYP11A1 deficiency (ORPHA:168558, very frequent)
- SMARCC2: Coffin-Siris syndrome (ORPHA:1465, occasional)
- KIDINS220: ventriculomegaly and arthrogryposis (OMIM:619501, 1/3)
- FOXG1: FOXG1 syndrome due to 14q12 microdeletion (ORPHA:261144, frequent)
- DYNC1I2: neurodevelopmental disorder with microcephaly and structural brain anomalies (OMIM:618492, 1/3)
- INTS11: neurodevelopmental disorder with motor and language delay, ocular defects, and brain abnormalities (OMIM:620428, 1/1)
- SNF8: developmental and epileptic encephalopathy 115 (OMIM:620783, 2/5)
- PRDM16: 1p36 deletion syndrome (ORPHA:1606, very frequent)
- DPYSL5 (dihydropyrimidinase like 5): Ritscher-Schinzel syndrome 4 (OMIM:619435, 8/8)
- PGAP1: intellectual disability, autosomal recessive 42 (OMIM:615802, 1/2); Autosomal recessive spastic paraplegia type 67 (ORPHA:401820, frequent)
- OTX2 (orthodenticle homeobox 2): Combined pituitary hormone deficiencies, genetic forms (ORPHA:95494, very rare); Agnathia-holoprosencephaly-situs inversus syndrome (ORPHA:990, very frequent); Septo-optic dysplasia spectrum (ORPHA:3157, frequent)
- ARID1A: Coffin-Siris syndrome (ORPHA:1465, occasional)
- CDC42BPB (CDC42 binding protein kinase beta): Chilton-Okur-Chung neurodevelopmental syndrome (OMIM:619841, 1/12)
- MT-ND6: MELAS (ORPHA:550, occasional)
- RERE: 1p36 deletion syndrome (ORPHA:1606, very frequent)
- POLR3A: Wiedemann-Rautenstrauch syndrome (OMIM:264090); Wiedemann-Rautenstrauch syndrome (ORPHA:3455, occasional)
- PDCD6IP: Autosomal recessive primary microcephaly (ORPHA:2512, frequent)
- FRMD4A: Severe intellectual disability-corpus callosum agenesis-facial dysmorphism-cerebellar ataxia syndrome (ORPHA:466688, frequent)
- DHCR24: desmosterolosis (OMIM:602398, 10/10); Desmosterolosis (ORPHA:35107, very frequent)
- KIAA0753: orofaciodigital syndrome XV (OMIM:617127, 1/1)
- PDHB: Pyruvate dehydrogenase E1-beta deficiency (ORPHA:255138, frequent); pyruvate dehydrogenase E1-beta deficiency (OMIM:614111, 1/2)
- SMARCE1: Coffin-Siris syndrome (ORPHA:1465, occasional)
- MTHFR: Isolated exencephaly (ORPHA:563612, frequent)
- GLDC: glycine encephalopathy 1 (OMIM:605899)
- TTC5: neurodevelopmental disorder with cerebral atrophy and variable facial dysmorphism (OMIM:619244, 1/8)
- RAB3GAP1: Warburg micro syndrome 1 (OMIM:600118)
- PDHA1: pyruvate dehydrogenase E1-alpha deficiency (OMIM:312170); Pyruvate dehydrogenase E1-alpha deficiency (ORPHA:79243, occasional)
- YARS1: neurologic, endocrine, and pancreatic disease, multisystem, infantile-onset 2 (OMIM:619418, 1/1)
- PROP1: Hypothyroidism due to deficient transcription factors involved in pituitary development or function (ORPHA:226307, occasional); Combined pituitary hormone deficiencies, genetic forms (ORPHA:95494, very rare)
- HIBCH: 3-hydroxyisobutyryl-CoA hydrolase deficiency (OMIM:250620, 1/1)
- KIF7: acrocallosal syndrome (OMIM:200990); Macrocephaly with Multiple Epiphyseal Dysplasia and Distinctive Facies (OMIM:607131); hydrolethalus syndrome 2 (OMIM:614120); 2 more
- SF3B2: craniofacial microsomia 1 (OMIM:164210)
- KIF26A: cortical dysplasia, complex, with other brain malformations 11 (OMIM:620156, 1/5)
- ACBD6: neurodevelopmental disorder with progressive movement abnormalities (OMIM:620785, 3/3)
- DPF2: Coffin-Siris syndrome (ORPHA:1465, occasional)
- HSPG2: 1p36 deletion syndrome (ORPHA:1606, very frequent)
- BCL11B: immunodeficiency 49 (OMIM:617237, 1/1)
- EARS2: leukoencephalopathy-thalamus and brainstem anomalies-high lactate syndrome (OMIM:614924, 3/11)
- CDON: Microform holoprosencephaly (ORPHA:280200, occasional); Midline interhemispheric variant of holoprosencephaly (ORPHA:93926, occasional); Lobar holoprosencephaly (ORPHA:93924, occasional); 3 more
- COX7B: linear skin defects with multiple congenital anomalies 1 (OMIM:309801, 1/9); linear skin defects with multiple congenital anomalies 2 (OMIM:300887, 2/4); Microphthalmia with linear skin defects syndrome (ORPHA:2556, occasional)
- TAF13: Autosomal recessive primary microcephaly (ORPHA:2512, frequent)
- TRAPPC12: Early-onset progressive encephalopathy-hearing loss-pons hypoplasia-brain atrophy syndrome (ORPHA:500144, occasional); early-onset progressive encephalopathy-hearing loss-pons hypoplasia-brain atrophy syndrome (OMIM:617669, 3/3)
- HS2ST1: neurofacioskeletal syndrome with or without renal agenesis (OMIM:619194, 1/4)
- KATNB1: Lissencephaly syndrome, Norman-Roberts type (ORPHA:89844, occasional)
- LRP2: Donnai-Barrow syndrome (OMIM:222448, 4/4)
- SOX4: Coffin-Siris syndrome (ORPHA:1465, occasional)
- POMK: muscular dystrophy-dystroglycanopathy (congenital with brain and eye anomalies), type a, 12 (OMIM:615249, occasional); Walker-Warburg syndrome (ORPHA:899, frequent); Congenital muscular dystrophy with cerebellar involvement (ORPHA:370959, occasional)
- CENPE (centromere protein E): Autosomal recessive primary microcephaly (ORPHA:2512, frequent)
- AHDC1: AHDC1-related intellectual disability - obstructive sleep apnea - mild dysmorphism syndrome (OMIM:615829, 1/4)
- ZNF699: DEGCAGS syndrome (OMIM:619488, 2/13)
- TP73: ciliary dyskinesia, primary, 47, and lissencephaly (OMIM:619466)
- DCX: lissencephaly type 1 due to doublecortin gene mutation (OMIM:300067)
- LHX3: Hypothyroidism due to deficient transcription factors involved in pituitary development or function (ORPHA:226307, occasional)
- FANCD2: Fanconi anemia complementation group D2 (OMIM:227646, 2/29)
- ASXL1: Bohring-Opitz syndrome (ORPHA:97297, frequent); Bohring-Opitz syndrome (OMIM:605039)
- THUMPD1: neurodevelopmental disorder with speech delay and variable ocular anomalies (OMIM:619989, 1/7)
- GET4: congenital disorder of glycosylation, type IIy (OMIM:620200, 1/1)
- PLCH1: Alobar holoprosencephaly (ORPHA:93925, occasional)
- MT-TQ: MELAS (ORPHA:550, occasional)
- LUZP1: 1p36 deletion syndrome (ORPHA:1606, very frequent)
- CTU2: microcephaly, facial dysmorphism, renal agenesis, and ambiguous genitalia syndrome (OMIM:618142, 1/3)
- CIT: microcephaly 17, primary, autosomal recessive (OMIM:617090); Autosomal recessive primary microcephaly (ORPHA:2512, frequent)
- ADAT3: intellectual disability-strabismus syndrome (OMIM:615286); Intellectual disability-strabismus syndrome (ORPHA:363528, very rare)
- EMX2: schizencephaly (OMIM:269160)
- PHC1: Autosomal recessive primary microcephaly (ORPHA:2512, frequent)
- GDF1: right atrial isomerism (OMIM:208530)
- DISP1: Microform holoprosencephaly (ORPHA:280200, occasional); Midline interhemispheric variant of holoprosencephaly (ORPHA:93926, occasional); Lobar holoprosencephaly (ORPHA:93924, occasional); 2 more
- STIL: Midline interhemispheric variant of holoprosencephaly (ORPHA:93926, occasional); Lobar holoprosencephaly (ORPHA:93924, occasional); Alobar holoprosencephaly (ORPHA:93925, occasional); 2 more
- RNU4ATAC: microcephalic osteodysplastic primordial dwarfism type I (OMIM:210710, 6/10)
- PUF60: Intellectual disability-cardiac anomalies-short stature-joint laxity syndrome (ORPHA:508498, occasional)
- BORCS5: Infantile osteopetrosis with neuroaxonal dysplasia (ORPHA:85179, frequent)
- NKX2-1: Brain-lung-thyroid syndrome (ORPHA:209905, very rare)
- IGBP1: corpus callosum, agenesis of, with impaired intellectual development, ocular coloboma, and micrognathia (OMIM:300472, 2/2); Corpus callosum agenesis-intellectual disability-coloboma-micrognathia syndrome (ORPHA:52055, very frequent)
- DHX16: neuromuscular disease and ocular or auditory anomalies with or without seizures (OMIM:618733, 1/4)
- LONP1: Pyruvate dehydrogenase E1-alpha deficiency (ORPHA:79243, occasional)
- MT-CO3: MELAS (ORPHA:550, occasional)
- NARS2: combined oxidative phosphorylation defect type 24 (OMIM:616239)
- MED12: intellectual developmental disorder, X-linked, syndromic, Lujan-Fryns type (OMIM:309520, 3/5)
- MRPS16: combined oxidative phosphorylation defect type 2 (OMIM:610498, 1/1)
- CDK8: intellectual developmental disorder with hypotonia and behavioral abnormalities (OMIM:618748, 3/8)
- VAC14: Yunis-Varon syndrome (ORPHA:3472, frequent)
- PDYN: spinocerebellar ataxia type 23 (OMIM:610245, occasional)
- WBP4: NEURODEVELOPMENTAL DISORDER WITH HYPOTONIA, FEEDING DIFFICULTIES, FACIAL DYSMORPHISM, AND BRAIN ABNORMALITIES (OMIM:620852, 2/8)
- MFSD2A: Autosomal recessive primary microcephaly (ORPHA:2512, frequent)
- HNRNPK: Neurodevelopmental disorder-craniofacial dysmorphism-cardiac defect-skeletal anomalies syndrome due to a point mutation (ORPHA:453504, occasional); Neurodevelopmental disorder-craniofacial dysmorphism-cardiac defect-skeletal anomalies syndrome due to 9q21.3 microdeletion (ORPHA:352665, occasional)
- ZNF335: microcephalic primordial dwarfism due to ZNF335 deficiency (OMIM:615095)
- ANKLE2: microcephaly 16, primary, autosomal recessive (OMIM:616681, 1/1); Autosomal recessive primary microcephaly (ORPHA:2512, frequent)
- HECTD4: neurodevelopmental disorder with seizures, spasticity, and complete or partial agenesis of the corpus callosum (OMIM:620250, 3/7)
- PRRX1: agnathia-otocephaly complex (OMIM:202650); Agnathia-holoprosencephaly-situs inversus syndrome (ORPHA:990, very frequent)
- MPDZ: hydrocephalus, nonsyndromic, autosomal recessive 2 (OMIM:615219, 1/4)
- HNRNPR: neurodevelopmental disorder with dysmorphic facies and skeletal and brain abnormalities (OMIM:620073, 1/5)
- FLI1: Jacobsen syndrome (ORPHA:2308, occasional)
- UBE4B: 1p36 deletion syndrome (ORPHA:1606, very frequent)
- KNL1: Autosomal recessive primary microcephaly (ORPHA:2512, frequent)
- SOX11: Coffin-Siris syndrome (ORPHA:1465, occasional)
- ALX4: Frontonasal dysplasia-alopecia-genital anomalies syndrome (ORPHA:228390, frequent)
- PPP1R12A: genitourinary and/or brain malformation syndrome (OMIM:618820, 1/12)
- FOXA2 (forkhead box A2): Combined pituitary hormone deficiencies, genetic forms (ORPHA:95494, very rare)
- GPC3: Simpson-Golabi-Behmel syndrome (ORPHA:373, occasional); Simpson-Golabi-Behmel syndrome type 1 (OMIM:312870, 1/6)
- FGFR2 (fibroblast growth factor receptor 2): Apert syndrome (ORPHA:87, frequent); Beare-Stevenson cutis gyrata syndrome (OMIM:123790); Apert syndrome (OMIM:101200, 4/36)
- MT-CYB: Histiocytoid cardiomyopathy (ORPHA:137675, very rare)
- SLC25A19: Amish lethal microcephaly (ORPHA:99742, frequent)
- CRIPTO: Microform holoprosencephaly (ORPHA:280200, occasional); Midline interhemispheric variant of holoprosencephaly (ORPHA:93926, occasional); Lobar holoprosencephaly (ORPHA:93924, occasional); 2 more
- RXYLT1: Walker-Warburg syndrome (ORPHA:899, frequent)
- SOX2: Anophthalmia/microphthalmia-esophageal atresia syndrome (ORPHA:77298, frequent); anophthalmia/microphthalmia-esophageal atresia syndrome (OMIM:206900); Septo-optic dysplasia spectrum (ORPHA:3157, frequent)
- CEP120: Joubert syndrome with ocular anomaly (ORPHA:220493, occasional)
- TCTN3: Joubert syndrome 18 (OMIM:614815, 1/8)
- KDM4B: intellectual developmental disorder, autosomal dominant 65 (OMIM:619320, 2/3)
- L1CAM (L1 cell adhesion molecule): MASA syndrome (ORPHA:2466, occasional); MASA syndrome (OMIM:303350); X-linked hydrocephalus with stenosis of the aqueduct of Sylvius (OMIM:307000); 1 more
- PORCN: focal dermal hypoplasia (OMIM:305600)
- MT-CO1 (mitochondrially encoded cytochrome c oxidase I): MELAS (ORPHA:550, occasional)
- COPB2: Autosomal recessive primary microcephaly (ORPHA:2512, frequent)
- DACT1: Townes-Brocks syndrome (ORPHA:857, occasional)
- MED16 (mediator complex subunit 16): Guillouet-Gordon syndrome (OMIM:621220, 1/4)
- MKS1: Joubert syndrome with ocular anomaly (ORPHA:220493, occasional); Meckel syndrome, type 1 (OMIM:249000, 4/4)
- B3GLCT: Peters plus syndrome (OMIM:261540)
- PIGG: Wolf-Hirschhorn syndrome (ORPHA:280, occasional)
- PTDSS1 (phosphatidylserine synthase 1): Lenz-Majewski hyperostotic dwarfism (OMIM:151050); Lenz-Majewski hyperostotic dysplasia (ORPHA:2658, occasional)
- SMARCB1: Coffin-Siris syndrome (ORPHA:1465, occasional)
- ZIC1: craniosynostosis 6 (OMIM:616602, 1/9); structural brain anomalies with impaired intellectual development and craniosynostosis (OMIM:618736, 1/9)
- FLVCR2: proliferative vasculopathy and hydranencephaly-hydrocephaly syndrome (OMIM:225790)
- INPP5E: Joubert syndrome with ocular anomaly (ORPHA:220493, occasional)
- SNAPIN: neurodevelopmental disorder with structural brain abnormalities and craniofacial abnormalities (OMIM:621393, 4/5)
- WARS1: Autosomal recessive primary microcephaly (ORPHA:2512, frequent)
- SLC25A1: myasthenic syndrome, congenital, 23, presynaptic (OMIM:618197, 1/3)
- DYNC2I1: Short rib-polydactyly syndrome, Verma-Naumoff type (ORPHA:93271, occasional)
- DPH1 (diphthamide biosynthesis 1): Craniofacial dysplasia-short stature-ectodermal anomalies-intellectual disability syndrome (ORPHA:459061, occasional)
- PYCR2: PYCR2-related microcephaly-progressive leukoencephalopathy (ORPHA:481152, occasional); Autosomal recessive primary microcephaly (ORPHA:2512, frequent)
- DDX59: Orofaciodigital syndrome type 5 (ORPHA:2919, occasional); orofaciodigital syndrome V (OMIM:174300, 1/6)
- FAT4: Cerebrofacioarticular syndrome (ORPHA:314679, occasional)
- GGT1: gamma-glutamyl transpeptidase deficiency (OMIM:231950, 1/2)
- FANCI: Fanconi anemia complementation group I (OMIM:609053, 1/2)
- SLC12A2: Delpire-McNeill syndrome (OMIM:619083)
- KRAS: Encephalocraniocutaneous lipomatosis (ORPHA:2396, frequent); Oculoectodermal syndrome (ORPHA:3339, very frequent)
- DPH2: Craniofacial dysplasia-short stature-ectodermal anomalies-intellectual disability syndrome (ORPHA:459061, occasional)
- SASS6: Autosomal recessive primary microcephaly (ORPHA:2512, frequent)
- EHMT1: Kleefstra syndrome due to 9q34 microdeletion (ORPHA:96147, occasional)
- MT-TS1: MELAS (ORPHA:550, occasional)
- ZNF462 (zinc finger protein 462): Weiss-Kruszka syndrome (OMIM:618619, 3/15)
- WDR35: Short rib-polydactyly syndrome, Verma-Naumoff type (ORPHA:93271, occasional)
- VANGL2: Isolated exencephaly (ORPHA:563612, frequent)
- PDPN: 1p36 deletion syndrome (ORPHA:1606, very frequent)
- PDHX: Pyruvate dehydrogenase E3-binding protein deficiency (ORPHA:255182, occasional)
- FKRP: muscular dystrophy-dystroglycanopathy (congenital with brain and eye anomalies), type A1 (OMIM:236670); Walker-Warburg syndrome (ORPHA:899, frequent); Congenital muscular dystrophy with cerebellar involvement (ORPHA:370959, occasional); 1 more
- MT-CO2 (mitochondrially encoded cytochrome c oxidase II): MELAS (ORPHA:550, occasional)
- DLL1: Microform holoprosencephaly (ORPHA:280200, occasional); Midline interhemispheric variant of holoprosencephaly (ORPHA:93926, occasional); Lobar holoprosencephaly (ORPHA:93924, occasional); 2 more
- FGFR1: Microform holoprosencephaly (ORPHA:280200, occasional); Encephalocraniocutaneous lipomatosis (ORPHA:2396, frequent); Lobar holoprosencephaly (ORPHA:93924, occasional); 5 more
- NFIB: macrocephaly, acquired, with impaired intellectual development (OMIM:618286, 3/11)
- TRAPPC14: Autosomal recessive primary microcephaly (ORPHA:2512, frequent)
- FH: fumaric aciduria (OMIM:606812, 2/2)
- NFIA: brain malformations with or without urinary tract defects (OMIM:613735)
- CWF19L1: Autosomal recessive cerebellar ataxia due to CWF19L1 deficiency (ORPHA:453521, occasional)
